Organism: Canis lupus familiaris
Source: Gene Ontology annotations
Aspect: molecular function
Evidence codes: IBA biological aspect of ancestor; IDA direct assay; IEA electronic annotation; ISS sequence or structural similarity

Genes annotated directly (2):
- GNAT1 (G protein subunit alpha transducin 1): enables, ISS
- RAB22A (RAB22A, member RAS oncogene family): enables, IDA PMID:16537905; IEA

Genes annotated directly: enables, IEA (96):
- A0A8I3N4J8
- A0A8I3NMY3
- A0A8I3P5T9
- A0A8I3S634
- ARL8B (ADP ribosylation factor like GTPase 8B)
- CDC42 (cell division cycle 42)
- ERAS (ES cell expressed Ras)
- GBP1 (guanylate binding protein 1)
- HRAS (HRas proto-oncogene, GTPase)
- KRAS (KRAS proto-oncogene, GTPase)
- LOC100686869 (ras-related protein Rab-13-like)
- LOC119866666 (ras-related protein Rab-28-like)
- LOC119866928 (cell division control protein 42 homolog)
- LOC403934 (cell division cycle 42)
- NRAS (NRAS proto-oncogene, GTPase)
- RAB11A (RAB11A, member RAS oncogene family)
- RAB11B (RAB11B, member RAS oncogene family)
- RAB12 (RAB12, member RAS oncogene family)
- RAB14 (RAB14, member RAS oncogene family)
- RAB15 (RAB15, member RAS oncogene family)
- RAB17 (RAB17, member RAS oncogene family)
- RAB18 (RAB18, member RAS oncogene family)
- RAB19 (RAB19, member RAS oncogene family)
- RAB1B (RAB1B, member RAS oncogene family)
- RAB20 (RAB20, member RAS oncogene family)
- RAB23 (RAB23, member RAS oncogene family)
- RAB24 (RAB24, member RAS oncogene family)
- RAB26 (RAB26, member RAS oncogene family)
- RAB27B (RAB27B, member RAS oncogene family)
- RAB28 (RAB28, member RAS oncogene family)
- RAB29 (RAB29, member RAS oncogene family)
- RAB30 (RAB30, member RAS oncogene family)
- RAB31 (RAB31, member RAS oncogene family)
- RAB32 (RAB32, member RAS oncogene family)
- RAB33A (RAB33A, member RAS oncogene family)
- RAB33B (RAB33B, member RAS oncogene family)
- RAB34 (RAB34, member RAS oncogene family)
- RAB35 (RAB35, member RAS oncogene family)
- RAB37 (RAB37, member RAS oncogene family)
- RAB38 (RAB38, member RAS oncogene family)
- RAB39A (RAB39A, member RAS oncogene family)
- RAB3A (RAB3A, member RAS oncogene family)
- RAB3B (RAB3B, member RAS oncogene family)
- RAB3C (RAB3C, member RAS oncogene family)
- RAB3D (RAB3D, member RAS oncogene family)
- RAB40B (RAB40B, member RAS oncogene family)
- RAB40C (RAB40C, member RAS oncogene family)
- RAB42 (RAB42, member RAS oncogene family)
- RAB43 (RAB43, member RAS oncogene family)
- RAB44 (RAB44, member RAS oncogene family)
- RAB4A (RAB4A, member RAS oncogene family)
- RAB5B (RAB5B, member RAS oncogene family)
- RAB6A (RAB6A, member RAS oncogene family)
- RAB6B (RAB6B, member RAS oncogene family)
- RAB7A (RAB7A, member RAS oncogene family)
- RAB8B (RAB8B, member RAS oncogene family)
- RAB9B (RAB9B, member RAS oncogene family)
- RABL2B (RAB, member of RAS oncogene family like 2B)
- RABL6 (RAB, member RAS oncogene family like 6)
- RAC1 (Rac family small GTPase 1)
- RAC2 (Rac family small GTPase 2)
- RAC3 (Rac family small GTPase 3)
- RALA (RAS like proto-oncogene A)
- RALB (RAS like proto-oncogene B)
- RAP1A (RAP1A, member of RAS oncogene family)
- RAP2A (RAP2A, member of RAS oncogene family)
- RAP2B (RAP2B, member of RAS oncogene family)
- RAP2C (RAP2C, member of RAS oncogene family)
- RASEF (RAS and EF-hand domain containing)
- RASL10A (RAS like family 10 member A)
- RASL10B (RAS like family 10 member B)
- RASL11A (RAS like family 11 member A)
- RASL11B (RAS like family 11 member B)
- RERG (RAS like estrogen regulated growth inhibitor)
- RERGL (RERG like)
- RHOA (ras homolog family member A)
- RHOB (ras homolog family member B)
- RHOBTB1 (Rho related BTB domain containing 1)
- RHOBTB2 (Rho related BTB domain containing 2)
- RHOC (ras homolog family member C)
- RHOD (ras homolog family member D)
- RHOF (ras homolog family member F, filopodia associated)
- RHOG (ras homolog family member G)
- RHOG2 (RHOG family member 2)
- RHOH (ras homolog family member H)
- RHOJ (ras homolog family member J)
- RHOQ (ras homolog family member Q)
- RHOU (ras homolog family member U)
- RHOV (ras homolog family member V)
- RIT1 (Ras like without CAAX 1)
- RIT2 (Ras like without CAAX 2)
- RND1 (Rho family GTPase 1)
- RND2 (Rho family GTPase 2)
- RND3 (Rho family GTPase 3)
- SAR1A (secretion associated Ras related GTPase 1A)
- SAR1B (secretion associated Ras related GTPase 1B)

Genes annotated directly: enables, IBA (18):
A0A8I3PWP4, A0A8I3QD34, A0A8I3RYN2, GNA13, GNA14, GNA15, GNAI2, GNAI3, GNAT3, GNAZ, GNG11, GNG14, GNG2, GNG3, GNG8, GNGT1, GNGT2, LOC119877015

Genes annotated directly: enables, IBA; IEA (6):
GNA12, GNAS, GNAT2, GNA11, GNAI1, GNAQ

Genes annotated directly: enables, IEA; ISS (13):
- ADRB3 (adrenoceptor beta 3)
- RAB10 (RAB10, member RAS oncogene family)
- RAB13 (RAB13, member RAS oncogene family)
- RAB1A (RAB1A, member RAS oncogene family)
- RAB21 (RAB21, member RAS oncogene family)
- RAB25 (RAB25, member RAS oncogene family)
- RAB27A (RAB27A, member RAS oncogene family)
- RAB2A (RAB2A, member RAS oncogene family)
- RAB4B (RAB4B, member RAS oncogene family)
- RAB5A (RAB5A, member RAS oncogene family)
- RAB5C (RAB5C, member RAS oncogene family)
- RAB8A (RAB8A, member RAS oncogene family)
- RAB9A (RAB9A, member RAS oncogene family)

GO term: G protein activity
A molecular function regulator that cycles between active GTP-bound and inactive GDP-bound states. In its active state, binds to a variety of effector proteins to regulate cellular processes. Intrinsic GTPase activity returns the G protein to its GDP-bound state. The return to the GDP-bound state can be accelerated by the action of a GTPase-activating protein (GAP).
Identifier: GO:0003925
Synonyms: signaling G protein activity
Parent terms: is a GTPase activity; is a molecular function regulator activity
